Pathway: Insulin induced PI3K Akt and MAPK in hepatocytes
Species: Rattus norvegicus
Database: Wikipathways, Enrichment Map gene sets
Identifier: WP4229

Genes (32):
- Akt1 (AKT serine/threonine kinase 1)
- Gys1 (glycogen synthase 1)
- Mapk1 (mitogen activated protein kinase 1)
- Rps6kb1 (ribosomal protein S6 kinase B1)
- Ins1 (insulin 1)
- Pik3c3 (phosphatidylinositol 3-kinase, catalytic subunit type 3)
- Rps6 (ribosomal protein S6)
- Akt1s1 (AKT1 substrate 1)
- Acly (ATP citrate lyase)
- Raf1 (Raf-1 proto-oncogene, serine/threonine kinase)
- Irs2 (insulin receptor substrate 2)
- Eif4e (eukaryotic translation initiation factor 4E)
- Bad (BCL2-associated agonist of cell death)
- Grb2 (growth factor receptor bound protein 2)
- Rps6ka1 (ribosomal protein S6 kinase A1)
- Gsk3a (glycogen synthase kinase 3 alpha)
- Eif4ebp1 (eukaryotic translation initiation factor 4E binding protein 1)
- Rheb (Ras homolog, mTORC1 binding)
- Sos1 (SOS Ras/Rac guanine nucleotide exchange factor 1)
- Gys2 (glycogen synthase 2)
- Mapk3 (mitogen activated protein kinase 3)
- Mtor (mechanistic target of rapamycin kinase)
- Tsc2 (TSC complex subunit 2)
- Pfkfb2 (6-phosphofructo-2-kinase/fructose-2,6-biphosphatase 2)
- Larp1 (La ribonucleoprotein 1, translational regulator)
- Rptor (regulatory associated protein of MTOR, complex 1)
- Shc1 (SHC adaptor protein 1)
- Grb10 (growth factor receptor bound protein 10)
- Foxk1 (forkhead box K1)
- Tsc1 (TSC complex subunit 1)
- Mlst8 (MTOR associated protein MLST8)
- Foxo1 (forkhead box O1)
